Organism: Mus musculus
Source: Mouse Genome Informatics, Mammalian Phenotype annotations of single-gene genotypes

Genes whose perturbation gives this phenotype (1):
- Naca (nascent polypeptide-associated complex alpha polypeptide): Naca<tm1.1Star>/Naca<tm1.1Star> PMID:19884350

Phenotype: decreased osteoid thickness
reduction in the width of the layer of newly formed organic bone matrix secreted by osteoblasts
Identifier: MP:0010930
Synonyms: decreased prebone tissue thickness; reduced osteoid thickness; reduced prebone tissue thickness
Parent terms: is a abnormal osteoid thickness
